# decreased cellular trehalose 6-phosphate level

Organism: Schizosaccharomyces pombe
Source: PomBase single-locus phenotype annotations

A cell phenotype in which the amount of trehalose 6-phosphate measured in a cell is lower than normal.

Genes whose perturbation gives this phenotype (1):
- tps1 (alpha,alpha-trehalose-phosphate synthase (UDP-forming)): tps1delta (deletion, Substance quantification) PMID:8021171

Identifier: FYPO:0002660
Synonyms: decreased cellular trehalose-6P level; reduced cellular trehalose 6-phosphate level
Parent terms: is a decreased cellular trehalose level
Child terms with annotated genes: decreased cellular trehalose 6-phosphate level during heat shock (1)
